Gene set: MDST8
Species: Homo sapiens
Database: Harmonizome dataset CCLE Cell Line Gene CNV Profiles
Description: cell line derived from large_intestine (Cancer Cell Line Encyclopedia)
Set type: cell line
Association: gene-cell line associations by copy number variation of gene across cell lines
Measurement: copy number variation by microarray

High copy number (18):
- LOC100129917
- SGCZ (sarcoglycan zeta)
- CPLX1 (complexin 1)
- CCDC179 (coiled-coil domain containing 179)
- SVIP (small VCP interacting protein)
- LOC154761 (family with sequence similarity 115, member C pseudogene)
- FOXD4L5 (forkhead box D4 like 5)
- CTAGE6 (CTAGE family member 6)
- EPHA1-AS1 (EPHA1 antisense RNA 1)
- FOXD4L3 (forkhead box D4 like 3)
- ZNG1E (Zn regulated GTPase metalloprotein activator 1E)
- CTAGE15 (CTAGE family member 15)
- TCAF2 (TRPM8 channel associated factor 2)
- GLIDR (glioblastoma down-regulated RNA)
- SLC25A37 (solute carrier family 25 member 37)
- FAM86B2 (family with sequence similarity 86 member B2)
- MRGPRX1 (MAS related GPR family member X1)
- LOC729732 (uncharacterized LOC729732)

Low copy number (59):
- TAP2 (transporter 2, ATP binding cassette subfamily B member)
- ANLN (anillin, actin binding protein)
- AKAP9 (A-kinase anchoring protein 9)
- HORMAD1 (HORMA domain containing 1)
- STMND1 (stathmin domain containing 1)
- ZNF37A (zinc finger protein 37A)
- CDH6 (cadherin 6)
- TAF1B (TATA-box binding protein associated factor, RNA polymerase I subunit B)
- AR (androgen receptor)
- NRG3 (neuregulin 3)
- PUDP (pseudouridine 5'-phosphatase)
- HLA-A (major histocompatibility complex, class I, A)
- PITRM1 (pitrilysin metallopeptidase 1)
- EIF3E (eukaryotic translation initiation factor 3 subunit E)
- RASGRF1 (Ras protein specific guanine nucleotide releasing factor 1)
- ANKRD34C (ankyrin repeat domain 34C)
- MIR184 (microRNA 184)
- MARCHF11 (membrane associated ring-CH-type finger 11)
- SYNPO2 (synaptopodin 2)
- KCNE3 (potassium voltage-gated channel subfamily E regulatory subunit 3)
- MINAR1 (membrane integral NOTCH2 associated receptor 1)
- CAPN13 (calpain 13)
- PGM2L1 (phosphoglucomutase 2 like 1)
- TMED3 (transmembrane p24 trafficking protein 3)
- ADAMTS3 (ADAM metallopeptidase with thrombospondin type 1 motif 3)
- MCC (MCC regulator of Wnt signaling pathway)
- PPA2 (inorganic pyrophosphatase 2)
- CES5A (carboxylesterase 5A)
- TAS2R43 (taste 2 receptor member 43)
- DAPL1 (death associated protein like 1)
- LOC729911
- SPINT4 (serine peptidase inhibitor, Kunitz type 4)
- HERC1 (HECT and RLD domain containing E3 ubiquitin protein ligase family member 1)
- EPB41L4A (erythrocyte membrane protein band 4.1 like 4A)
- KIR2DS4 (killer cell immunoglobulin like receptor, two Ig domains and short cytoplasmic tail 4 (gene/pseudogene))
- FAM153B (family with sequence similarity 153 member B)
- OPHN1 (oligophrenin 1)
- GOLGA8DP (golgin A8 family member D, pseudogene)
- WFDC8 (WAP four-disulfide core domain 8)
- PRH1-PRR4 (PRH1-PRR4 readthrough)
- TRAPPC9 (trafficking protein particle complex subunit 9)
- AMPH (amphiphysin)
- YIPF6 (Yip1 domain family member 6)
- MYO3B (myosin IIIB)
- SORCS3 (sortilin related VPS10 domain containing receptor 3)
- HLA-H (major histocompatibility complex, class I, H (pseudogene))
- TENM1 (teneurin transmembrane protein 1)
- CAMK1D (calcium/calmodulin dependent protein kinase ID)
- MIR1972-2 (microRNA 1972-2)
- MIR1972-1 (microRNA 1972-1)
- MTG1 (mitochondrial ribosome associated GTPase 1)
- SDK1 (sidekick cell adhesion molecule 1)
- PDXDC2P-NPIPB14P (PDXDC2P-NPIPB14P readthrough, transcribed pseudogene)
- DNAJC21 (DnaJ heat shock protein family (Hsp40) member C21)
- BRIX1 (biogenesis of ribosomes BRX1)
- GDNF (glial cell derived neurotrophic factor)
- RAD1 (RAD1 checkpoint DNA exonuclease)
- LOC100130744 (uncharacterized LOC100130744)
- OTULINL (OTU deubiquitinase with linear linkage specificity like)
